Noonan syndrome-like disorder with loose anagen hair 1
Caenorhabditis elegans, Alliance of Genome Resources disease annotations

A Noonan-like syndrome with loose anagen hair that has material basis in heterozygous mutation in the SHOC2 gene on chromosome 10q25.

Identifier: DOID:0080692
Synonyms: Mazzanti syndrome; NSLH; NSLH1; SHOC2-RELATED CONDITION; Tosti syndrome
Parent terms: is a Noonan syndrome-like disorder with loose anagen hair
Evidence codes: IEA electronic annotation

Associated genes (1):
- soc-2 (Leucine-rich repeat protein soc-2): implicated via orthology, IEA based on SHOC2 (Hsa)
